# HLF human tf ARCHS4 coexpression

Organism: Homo sapiens
Source: Enrichr library ARCHS4 TFs Coexp
Set type: genes whose expression correlates most with the named gene across public RNA-seq samples
Resource: http://amp.pharm.mssm.edu/archs4

Genes (299):
PSD, C5, CCDC183, KCNH1, PCDHGC5, AMBP, HNF4A, MCF2L, KIAA0513, SNPH, ACADSB, NKD1, CFI, SLC6A17, PIGZ, CAMK2B, ATP2B2, NOTUM, F5, EML4, MTURN, SEMA4G, F2, TP53INP2, SLC24A2,
GLUD1, FGFR3, GABRA4, OPCML, SP5, ASGR2, SCN1A, PLCB1, BCL2L2, MAPK8IP2, FBXO31, APOM, SOAT2, SERPINF1, ALB, PSD3, RAB3A, DNM1, GABRA1, SLC17A9, SULT2A1, KCNS1, ASPNAT, FAM163B, GABRD,
VXN, SNAP91, CACNG3, TGFBR3, TPPP, NDRG4, APOB, CHDH, NPTXR, SNTB1, CLSTN1, ADCY1, STX1B, C4B_2, ABCG5, VAMP2, FBXO2, CDK18, JPH3, SYN2, CHN1, SLC12A5, APOH, NDRG2, SLC13A5,
PPP3R1, GRIN2A, ASGR1, CAMK2N1, PHF24, NAP1L2, SERPIND1, LONRF2, FGL1, GNAO1, PPP2R2C, RAPGEF5, RP11-903H12.5, ROCK2, RBFOX1, TSPAN7, KCNH3, CP, CCK, DLGAP1, SORT1, ELP1, CHRD, KCNJ9, ADAM11,
NOMO1, SMIM43, SCAMP5, RP5-1187M17.10, KCNT1, VWCE, DLG4, UGT2B27P, BSN, SNAP25, GPT2, SYNGR1, ATP9A, C1orf115, ATP2B3, C3, RPS6KA3, RELN, DIRAS2, PIPOX, YWHAG, IL17RB, C2orf72, EPB41L1, EHBP1,
ITIH3, UNC13A, BP-21264C1.1, CHRM1, TEF, TF, RASGRF2, JPH4, HPN, SLC25A23, RAB6B, LYNX1, CRLF1, RAB17, ALDH4A1, ABCB4, RUNDC3A, PACSIN1, AGAP2, SLC17A7, GPC3, CA11, VSNL1, SLC8A2, FREM1,
NGEF, AGFG2, SPTBN4, CAMK2A, TMOD2, SLC1A2, CABP1, AK5, NPM2, PTPRN2, SLC23A2, SYT16, SERPINF2, COL27A1, ABCC6P1, SLC22A31, ATP1A3, SYT1, PURA, AC005077.14, PAH, RRBP1, ADAM22, ACSL4, MTSS2,
ABCC2, FGFR4, NOMO2, GRIN1, SLC39A14, PROC, SULT4A1, AGT, C2, HPCA, SERPINA11, HNMT, F11, RFFL, SV2B, IGFBP1, TUBB4A, LGI3, SERPINA5, CADPS, MBNL3, MAN1A1, CASKIN1, RP11-58C22.1, GABBR1,
NR5A1, RAB11FIP4, SERPINA1, CNTNAP1, ADGRG6, PRKAR1B, AHSG, DHRS2, PEBP1, SLC6A7, CLSTN3, BPIFB2, CADM3, ATRN, DQX1, DDN, SEC23A, GRM5, ZNF365, RAP1GAP, ATP1B1, G6PC1, STXBP1, LMTK2, ISM2,
FMO5, DUSP9, MBP, TMEM181, A2M, HYAL1, HPCAL4, GAS7, KLB, KCNJ4, PHYHIP, MAP1A, FRMPD4, SYP, CPB2, SNCB, RP11-22B10.3, MRTFB, UGT2B10, RIMS3, NAPB, NCDN, PKP4, SERPINA3, ARHGEF25,
A1CF, KCTD2, FTCD, PEG3, SERPINA7, OLFM1, SLC17A2, KCNA1, MLXIPL, CPLX1, NCS1, CALM3, MATN3, SYN1, RP11-404G16.2, PRKACB, NR0B2, GJB1, CPLX2, SMLR1, SERPINA6, MST1, RASGRF1, FMNL2, MST1P2,
RPH3A, RAPGEF4, AKAP5, F10, SCN2B, CADM2, NRGN, IGSF1, KCNC2, IDS, ADH6, DNAJC6, CX3CL1, KIF5A, SPTBN1, KCNA2, SLC38A3, FAIM2, IGF2, IQSEC3, ACSS3, ARPP19, CAMKK2, SLC5A9
